Phenotype: increased Schwann cell proliferation
Species: Mus musculus
Database: Mouse Genome Informatics, Mammalian Phenotype annotations of single-gene genotypes
Description: increase in the expansion rate of a Schwann cell population by cell division
Identifier: MP:0011906
Parent terms: is a increased cell proliferation; is a abnormal Schwann cell proliferation

Genes whose perturbation gives this phenotype (4):
- Pmp22 (peripheral myelin protein 22): Pmp22<tm1Ueli>/Pmp22<tm1Ueli> PMID:15755691
- Egr2 (early growth response 2): Egr2<tm1Jmi>/Egr2<tm1Jmi> PMID:15695336; Egr2<tm4Pch>/Egr2<tm4Pch> PMID:18524893
- Mpz (myelin protein zero): Mpz<tm3.1Wra>/Mpz<tm3.1Wra> PMID:22689911; Mpz<tm3.1Wra>/Mpz<+> PMID:22689911
- Chst14 (carbohydrate sulfotransferase 14): Chst14<tm1.1Msch>/Chst14<tm1.1Msch> PMID:23360803
